# inositol trisphosphate phosphatase activity

Organism: Macaca mulatta
Source: Gene Ontology annotations
Aspect: molecular function
Evidence codes: IBA biological aspect of ancestor; IEA electronic annotation

Catalysis of the reaction: myo-inositol trisphosphate + H2O = myo-inositol bisphosphate + phosphate.

Genes annotated directly (2):
- INPP5J (inositol polyphosphate-5-phosphatase J): enables, IBA
- INPP5K (inositol polyphosphate-5-phosphatase K): enables, IBA; IEA

Further genes annotated to more specific terms (8):
INPP5D INPP5B SYNJ1 INPP5E SYNJ2 INPP5A INPPL1 OCRL

Identifier: GO:0046030
Synonyms: IP(3) phosphatase activity; IP3 phosphatase activity
Parent terms: is a inositol phosphate phosphatase activity
Child terms with annotated genes: inositol-polyphosphate 5-phosphatase activity (10)
